# ATP-binding cassette (ABC) transporter complex

Organism: Dictyostelium discoideum
Source: Gene Ontology annotations
Aspect: cellular component
Evidence codes: IEA electronic annotation; IGC genomic context

A complex for the transport of metabolites into and out of the cell, typically comprised of four domains; two membrane-associated domains and two ATP-binding domains at the intracellular face of the membrane, that form a central pore through the plasma membrane. Each of the four core domains may be encoded as a separate polypeptide or the domains can be fused in any one of a number of ways into multidomain polypeptides. In Bacteria and Archaebacteria, ABC transporters also include substrate binding proteins to bind substrate external to the cytoplasm and deliver it to the transporter.

Genes annotated directly (13):
- abcA11 (ABC transporter A family protein): part of, IGC PMID:12456012
- abcB4 (ABC transporter B family protein): part of, IGC PMID:12456012
- abcB5 (ABC transporter B family protein): part of, IGC PMID:12456012
- abcD1 (ABC transporter D family protein): part of, IGC PMID:12456012
- abcD2 (ABC transporter D family protein): part of, IGC PMID:12456012
- abcD3 (ABC transporter D family protein): part of, IGC PMID:12456012
- abcG12 (ABC transporter G family protein): part of, IGC PMID:12456012
- abcG20 (ABC transporter G family protein): part of, IEA; IGC PMID:12456012
- abcG4 (ABC transporter G family protein): part of, IGC PMID:12456012
- abcG7 (ABC transporter G family protein): part of, IGC PMID:12456012
- abcH1 (hypothetical protein): part of, IGC PMID:12456012
- abcH2 (hypothetical protein): part of, IGC PMID:12456012
- abcH3 (metallophosphoesterase domain-containing protein): part of, IGC PMID:12456012

Identifier: GO:0043190
Parent terms: is a ATPase dependent transmembrane transport complex; is a plasma membrane protein complex
